# Dysgeusia

Organism: Homo sapiens
Source: Harmonizome dataset CTD Gene-Disease Associations
Set type: disease
Association: gene-disease associations by manual literature curation
Measurement: association by literature curation

Genes (18):
CASP3, MAPK3, CCL2, MAPK1, TNF, IL6, COL1A1, REN, TGFB1, BAX, MYH7, IGF1, BCL2, SELP, IL1B, CYP3A4, NPPB, COL3A1

Link: http://ctdbase.org/detail.go?type=disease&acc=MESH:D004408
